# tetrahydrobiopterin biosynthetic process

Organism: Canis lupus familiaris
Source: Gene Ontology annotations
Aspect: biological process
Evidence codes: IBA biological aspect of ancestor; IEA electronic annotation

The chemical reactions and pathways resulting in the formation of tetrahydrobiopterin, the reduced form of biopterin (2-amino-4-hydroxy-6-(1,2-dihydroxypropyl)-pteridine). It functions as a hydroxylation coenzyme, e.g. in the conversion of phenylalanine to tyrosine.

Genes annotated directly (5):
- GCH1 (GTP cyclohydrolase 1): involved in, IEA
- PCBD1 (pterin-4 alpha-carbinolamine dehydratase 1): involved in, IEA
- PCBD2 (pterin-4 alpha-carbinolamine dehydratase 2): involved in, IEA
- QDPR (quinoid dihydropteridine reductase): involved in, IBA; IEA
- SPR (sepiapterin reductase): involved in, IEA; IBA

Identifier: GO:0006729
Synonyms: 5,6,7,8-tetrahydrobiopterin biosynthetic process; tetrahydrobiopterin anabolism; tetrahydrobiopterin biosynthesis; tetrahydrobiopterin formation; tetrahydrobiopterin synthesis
Parent terms: is a diol biosynthetic process; is a pteridine-containing compound biosynthetic process; is a tetrahydrobiopterin metabolic process
